Organism: Homo sapiens
Source: Enrichr library Enrichr Users Contributed Lists 2020
Set type: gene lists contributed by users
Resource: https://maayanlab.cloud/Enrichr

Genes (233):
KRT33A, COL1A1, KRT17, PC, YWHAB, KRT10, TINAGL1, MYOM1, TPI1, MYOT, IGHG4, ITIH4, HRG, FGB, LTBP4, KRT2, GSN, ATP2A1, LDHA, VTN, KRT79, POSTN, THBS3, DCN, FN1,
KRT8, KRT24, LDB3, SORD, LAMA5, CKM, MDH2, PPIA, COL11A2, AMPD1, COL6A2, KRT75, ABCG5, MGP, PCCA, LAMC1, ACTN3, TGM2, LAMA4, ANXA2P2, PRDX2, GREM1, LAMB2, MYH7, EEF1A1P5,
MYH3, ANXA6, NID2, ARG1, PRELP, IGHG3, COL3A1, FMOD, JUP, OBSCN, HSP90AB1, COMP, UBB, HAPLN1, MYOZ1, HSPD1, PRDX1, C3, PGK1, NDRG2, SYPL2, COL6A6, PGAM2, TPM3, ANXA2,
THBS4, PYGM, VIM, CCDC88A, PVALB, CYCS, LAMB1, FBLN5, CPA3, COL2A1, S100A1, SELL, TNNI2, FASN, TPM2, ACAT1, HPX, FGA, VDAC1, S100A11, ALB, KRTAP15-1, ANXA1, IGHG1, SERPINF2,
AK1, COL4A1, MELTF, PLG, ACTC1, MYBPC2, KRTAP19-3, COL4A2, SPP1, KRT6A, MFAP4, GAPDH, ENO1, ALDH1L1, ASPN, TUBA4A, HSPG2, TCAP, KRT6B, CLU, PGM1, CBLN2, KRT86, ACO2, KRTAP19-6,
APOA1, PLEC, STAG3, CALML3, COL10A1, ANXA5, COL9A2, FBN1, S100B, F13A1, SRL, COL5A1, DES, KRT16, ENO3, MATN3, CPE, MYH8, CHAD, PFKM, RGN, TNNT3, SLC25A4, HSP90AB3P, TGFBI,
FGG, TTN, LUM, EEF1A2, KRT14, BGN, ECM1, COL9A1, MPO, ACAN, CASQ1, MB, PRDX6, MYH4, CMA1, OGDH, ALDOA, COL6A1, COL5A2, ACTB, SERPINC1, BSG, CDH13, S100A9, HSPA8,
S100A8, PKM, FLNC, CA3, KRT6C, MYH1, CILP2, MMP9, PPA1, PRG2, EEF1A1, ACTN2, APOA4, COL11A1, ALDOB, MYL1, SPARC, COL15A1, KRT77, KRT76, DPT, TUBA1B, LGALS1, HNRNPA2B1, TNNC2,
VWF, ACTA1, CACNA2D1, KRT18, KRT5, SAMD3, NID1, ART3, TPM1, ISYNA1, IGHG2, CPS1, APOE, EMILIN1, TUBB4B, RYR1, DSP, COL12A1, CAPZA1, KRTAP3-1, KLHL41, KRTAP19-1, COL1A2, COL14A1, APOBEC2,
ALDH2, FBN2, OMD, LAMA2, OGN, MATN1, KRT1, KRTAP19-5

Set: ttter aetaa
